Organism: Homo sapiens
Source: MSigDB C2, Enrichment Map gene sets

Genes (18):
FOXO4 GHR RELA CASP9 PPP2CA PDPK1 PIK3R1 FOXO3 FOXO1 NFKBIA IKBKB BAD IKBKG CHUK PIK3CA NFKB1 FASLG GH1

Pathway: BIOCARTA_AKT_PATHWAY
